# tricarboxylic acid transmembrane transport

Organism: Bos taurus
Source: Gene Ontology annotations
Aspect: biological process
Evidence codes: IEA electronic annotation

The process in which a tricarboxylic acid is transported across a membrane.

Genes annotated directly (1):
- SLC13A5 (solute carrier family 13 member 5): involved in, IEA

Further genes annotated to more specific terms (1):
- SLC25A1 (solute carrier family 25 member 1)

Identifier: GO:0035674
Synonyms: tricarboxylic acid membrane transport
Parent terms: is a tricarboxylic acid transport; is a carboxylic acid transmembrane transport
Child terms with annotated genes: mitochondrial tricarboxylic acid transmembrane transport (1)
